OSBPL11 (Homo sapiens): relations recorded in MSigDB transcription factor motif sets

OSBPL11 has its expression controlled by YY1; ZEB1.